Organism: Sus scrofa
Source: Gene Ontology annotations
Aspect: molecular function
Evidence codes: IEA electronic annotation

Genes annotated directly (3):
- HDAC1 (histone deacetylase 1): enables, IEA
- HDAC2 (histone deacetylase 2): enables, IEA
- HDAC3 (histone deacetylase 3): enables, IEA

GO term: protein lysine delactylase activity
Catalysis of the reaction: H2O + N6-lactoyl-L-lysyl-[protein] = (S)-lactate + L-lysyl-[protein].
Identifier: GO:0160216
Parent terms: is a catalytic activity, acting on a protein; is a deacylase activity
